Organism: Homo sapiens
Source: MSigDB 2026.2.Hs, GO biological process

Members (12):
- MIR9-1 (microRNA 9-1)
- GREM1 (gremlin 1, DAN family BMP antagonist)
- ATRAID (all-trans retinoic acid induced differentiation factor)
- MIR675 (microRNA 675)
- MIR138-1 (microRNA 138-1)
- PLXNB1 (plexin B1)
- GDPD2 (glycerophosphodiester phosphodiesterase domain containing 2)
- EIF2AK2 (eukaryotic translation initiation factor 2 alpha kinase 2)
- SMAD3 (SMAD family member 3)
- NELL1 (neural EGFL like 1)
- SFRP1 (secreted frizzled related protein 1)
- MN1 (MN1 proto-oncogene, transcriptional regulator)

Set: GOBP_NEGATIVE_REGULATION_OF_OSTEOBLAST_PROLIFERATION
negative regulation of osteoblast proliferation
Exact source: GO:0033689
